Pathway: Rosiglitazone Metabolism Pathway
Species: Rattus norvegicus
Database: PathWhiz, Enrichment Map gene sets
Identifier: PW000629
Note: members projected from human orthologs

Genes (1):
- Cyp2c11 (cytochrome P450, subfamily 2, polypeptide 11)
